vocalization behavior
Bos taurus, Gene Ontology annotations

The behavior in which an organism produces sounds by a mechanism involving its respiratory system.

Identifier: GO:0071625
Synonyms: vocalisation behaviour
Parent terms: is a behavior
Child terms with annotated genes: learned vocalization behavior (2)
Aspect: biological process
Evidence codes: IBA biological aspect of ancestor; IEA electronic annotation

Genes annotated directly (1):
- FOXP2 (forkhead box P2): involved in, IBA

Genes annotated directly: involved in, IEA (7):
CNTNAP2, DLG4, MYH14, NLGN3, NRXN2, SHANK1, SHANK2

Further genes annotated to more specific terms (2):
NEUROG1 TIFAB
